# L-isoleucine biosynthetic process

Organism: Saccharomyces cerevisiae S288C
Source: Gene Ontology annotations
Aspect: biological process
Evidence codes: IBA biological aspect of ancestor; IEA electronic annotation; IMP mutant phenotype; RCA reviewed computational analysis

The chemical reactions and pathways resulting in the formation of L-isoleucine.

Genes annotated directly (2):
- ILV1 (threonine ammonia-lyase ILV1): involved in, IMP PMID:5345980; IEA; IBA; RCA
- MMF1 (isoleucine biosynthesis protein MMF1): involved in, IMP PMID:11442631

Genes annotated directly: involved in, RCA (4):
- ILV3 (dihydroxy-acid dehydratase ILV3)
- BAT1 (branched-chain-amino-acid transaminase BAT1)
- BAT2 (branched-chain-amino-acid transaminase BAT2)
- ILV5 (ketol-acid reductoisomerase)

Complexes and other annotated entities (1):
- Acetolactate synthase complex: involved in, RCA

Identifier: GO:1901705
Synonyms: L-isoleucine anabolism; L-isoleucine biosynthesis; L-isoleucine formation; L-isoleucine synthesis
Parent terms: is a aspartate family amino acid biosynthetic process; is a branched-chain amino acid biosynthetic process
